Gene list: RIML(WBbt:0003926)
Species: Caenorhabditis elegans
Database: WormEnrichr library Anatomic Associations WormBase 2018
Set type: genes associated with an anatomical structure

Genes (26):
lite-1, goa-1, ncr-1, tax-6, pdf-2, glr-1, efn-2, nmr-1, syg-1, mod-1, magi-1, cam-1, hst-2, rig-6, flp-18, gcy-13, tdc-1, syg-2, cex-1, nkat-1, che-7, frpr-18, hst-6, add-1, eat-4,
acr-15
